# autosomal recessive limb-girdle muscular dystrophy type 2Z

Organism: Mus musculus
Source: Alliance of Genome Resources disease annotations
Evidence codes: IEA electronic annotation

An autosomal recessive limb-girdle muscular dystrophy that is characterized by young-adult onset of slowly progressive proximal upper and lower limb muscle weakness and atrophy and that has material basis in homozygous mutation in the POGLUT1 gene on chromosome 3q13.

Associated genes (1):
- Poglut1 (protein O-glucosyltransferase 1): implicated via orthology, IEA based on POGLUT1 (Hsa)

Identifier: DOID:0080762
Synonyms: AUTOSOMAL RECESSIVE LIMB-GIRDLE MUSCULAR DYSTROPHY TYPE 2R1; LGMD2Z; LGMDR21; LGMD type 2Z; limb-girdle muscular dystrophy 21; limb-girdle muscular dystrophy type 2Z
Parent terms: is a autosomal recessive limb-girdle muscular dystrophy
